negative regulation of cell proliferation (GO:0008285)
Drosophila melanogaster, FlyEnrichr library GO Biological Process GeneRIF

Set type: genes linked to the term through PubMed papers that mention both

Genes (25):
eya, dome, yki, vtd, kon, Atg9, et, hop, Traf6, Pten, ato, hpo, wdp, wts, dac, LIMK1, lnr, sav, Myc, wg, san, Osi21, puff, snama, Tnks
